GO term: positive regulation of potassium ion transport
Species: Macaca mulatta
Database: Gene Ontology annotations
Description: Any process that activates or increases the frequency, rate or extent of the directed movement of potassium ions (K+) into, out of or within a cell, or between cells, by means of some agent such as a transporter or pore.
Identifier: GO:0043268
Synonyms: positive regulation of K+ transport; positive regulation of potassium transport; up regulation of potassium ion transport; up-regulation of potassium ion transport; upregulation of potassium ion transport
Parent terms: is a regulation of potassium ion transport; is a positive regulation of monoatomic ion transport
Regulates: positively regulates potassium ion transport
Child terms with annotated genes: positive regulation of potassium ion transmembrane transport (16)
Aspect: biological process
Evidence codes: IEA electronic annotation

Genes annotated directly: involved in, IEA (4):
ACTN2, DLG1, KIF5B, TREM2

Further genes annotated to more specific terms (16):
- AKAP6 (A-kinase anchoring protein 6)
- AMIGO1 (adhesion molecule with Ig like domain 1)
- ATP1B1 (ATPase Na+/K+ transporting subunit beta 1)
- ATP1B2 (ATPase Na+/K+ transporting subunit beta 2)
- ATP1B3 (ATPase Na+/K+ transporting subunit beta 3)
- FHL1 (four and a half LIM domains 1)
- FLNA (filamin A)
- KCNE5 (potassium voltage-gated channel subfamily E regulatory subunit 5)
- KCNH2 (potassium voltage-gated channel subfamily H member 2)
- KCNIP2 (potassium voltage-gated channel interacting protein 2)
- KCNQ1 (potassium voltage-gated channel subfamily Q member 1)
- NPPA (natriuretic peptide A)
- WNK1 (WNK lysine deficient protein kinase 1)
- WNK2 (WNK lysine deficient protein kinase 2)
- WNK3 (WNK lysine deficient protein kinase 3)
- WNK4 (WNK lysine deficient protein kinase 4)
